Organism: Homo sapiens
Source: Enrichr library Rare Diseases GeneRIF ARCHS4 Predictions
Set type: genes associated with a disease
Resource: https://www.ncbi.nlm.nih.gov/gene/about-generif

Genes (200):
TMEM54, TPM4, MVP, TMEM184B, BCL3, GAK, SMPD1, MYO1A, VASP, DGKQ, CDH17, CNN3, CAPZB, SQSTM1, RHOC, MXD4, LGALS4, PLXND1, CDHR5, CTNND1, TGFBR2, PECAM1, LAMP1, NHERF4, SEC61A1,
FLOT1, APLP2, LMNA, FAM3D, EPCAM, ARF5, CDX2, CYB5R3, SUN2, TOLLIP, ATP6AP1, EFHD2, TIMP2, LASP1, PLCB3, ZYX, PLEKHM2, NUCB1, BTNL8, INF2, UBA1, CD151, GNAI2, AOC1, ETS2,
SECTM1, NIBAN2, CORO1B, GPX1, PHC2, FUT3, SFXN3, MAP3K11, GUK1, GIPC1, ENTPD6, ESRRA, SDCBP2, COPG1, BTNL3, ARL8A, PLXNB2, HECTD3, MGAT4B, CLRN3, ADD1, RAB11B, TAOK2, KCNQ1, VAT1,
MMP14, ST14, ANXA11, SURF4, GNA11, ESAM, MYO1D, MISP, AP2M1, NACC2, CAPN1, GPA33, APH1A, CFL1, SLC38A10, MUC13, CLEC14A, PLIN3, MINK1, RAB5B, FKBP1A, BCL6B, CD63, DAPK3, GRN,
RAB1B, GNB2, ANPEP, PGAP6, CHMP1A, NBL1, AGPAT2, ITPK1, RAB5C, TSPAN8, USH1C, TAX1BP3, CHPF2, GNS, PXN, ATP6V0D1, CRYL1, CTSA, FCGRT, PNPLA2, ARRDC1, GAA, TSPO, CTDSP1, LAMB2,
PITPNM1, BSG, PNPLA6, RNH1, ARSA, TMED9, PRR15L, LGALS3BP, TMEM127, NAGLU, HLA-A, CAPN5, EXT2, ACADVL, PLVAP, GSN, TNFRSF14, ENTPD8, DGCR2, CAPNS1, ECE1, MAN1B1, CLCA1, MAF1, MYO1C,
TMBIM1, ARPC4, GAS2L1, MBOAT7, NDST1, ITM2B, SLC35B2, TWF2, PTTG1IP, HDAC5, MTMR11, TNFRSF1A, ACVRL1, CST3, CDC42EP4, SUMF2, ITM2C, MGAT1, SUSD6, TSC22D1, TAGLN2, SDF4, DPP7, HOXB1, CDC42EP5,
PRSS8, SERPINB6, WDR1, PFKL, MYD88, CDC42BPB, LRP10, FLII, ADAM15, TBC1D9B, CALCOCO1, CTNNA1, GRINA, NR1H2, CDX1, PHGR1, SCAMP2, PLD3, KRT20, RRAS, SCARB2, TP53I11, MAOA, PEPD, NCSTN

Set: Pancreatoblastoma
